Phenotype: resistance to chemicals: increased (amitrole)
Species: Saccharomyces cerevisiae S288C
Database: Saccharomyces Genome Database phenotype annotations
Parent terms: is a resistance to chemicals: increased

Genes whose perturbation gives this phenotype (4):
- SUI1 (translation initiation factor eIF1): reduction of function, classical genetics, gcn2∆ background PMID:17504939; reduction of function, classical genetics, gcn2∆ background PMID:19751744
- GCD10 (tRNA 1-methyladenosine methyltransferase subunit GCD10): conditional, classical genetics PMID:15145828
- TIF11 (translation initiation complex factor eIF1A): reduction of function, classical genetics, gcn2∆ background PMID:17332751; reduction of function, classical genetics, gcn2∆ background; allele required overexpression to compensate for reduced steady state levels PMID:16193068; reduction of function, classical genetics, gcn2∆ background PMID:16193068
- CHS5 (Chs5p): null, classical genetics, significant increase in resistance to the HIS3 competitive inhibitor 3-Amino-1,2,4-triazole PMID:33978245
